Organism: Mus musculus
Source: Alliance of Genome Resources disease annotations
Further genes annotated only to more specific terms: 1060
Evidence codes: IEA electronic annotation; TAS traceable author statement

Associated genes (42):
- Card9 (caspase recruitment domain family, member 9): implicated via orthology, IEA based on CARD9 (Hsa)
- Casp8 (caspase 8): implicated via orthology, IEA based on CASP8 (Hsa)
- Cd209a (CD209a antigen): implicated via orthology, IEA based on CD209 (Hsa)
- Cd209b (CD209b antigen): implicated via orthology, IEA based on CD209 (Hsa)
- Cd209c (CD209c antigen): implicated via orthology, IEA based on CD209 (Hsa)
- Cd209d (CD209d antigen): implicated via orthology, IEA based on CD209 (Hsa)
- Cd209e (CD209e antigen): implicated via orthology, IEA based on CD209 (Hsa)
- Cd4 (CD4 antigen): implicated via orthology, IEA based on CD4 (Hsa)
- Dock11 (dedicator of cytokinesis 11): implicated via orthology, IEA based on DOCK11 (Hsa)
- Dpp9 (dipeptidylpeptidase 9): implicated via orthology, IEA based on DPP9 (Hsa)
- Dsg1a (desmoglein 1 alpha): implicated via orthology, IEA based on DSG1 (Hsa)
- Dsg1b (desmoglein 1 beta): implicated via orthology, IEA based on DSG1 (Hsa)
- Dsg1c (desmoglein 1 gamma): implicated via orthology, IEA based on DSG1 (Hsa)
- Fcho1 (FCH domain only 1): implicated via orthology, IEA based on FCHO1 (Hsa)
- Foxn1 (forkhead box N1): implicated via orthology, IEA based on FOXN1 (Hsa)
- Igkc (immunoglobulin kappa constant): implicated via orthology, IEA based on IGKC (Hsa)
- Il2 (interleukin 2): implicated via orthology, IEA based on IL2 (Hsa)
- Il27ra (interleukin 27 receptor, alpha): implicated via orthology, IEA based on IL27RA (Hsa)
- Il2rg (interleukin 2 receptor, gamma chain): implicated via orthology, IEA based on Il2rg (Rno)
- Irak1 (interleukin-1 receptor-associated kinase 1): implicated via orthology, IEA based on IRAK1 (Hsa)
- Irak4 (interleukin-1 receptor-associated kinase 4): implicated via orthology, IEA based on IRAK4 (Hsa)
- Jak1 (Janus kinase 1): implicated via orthology, IEA based on JAK1 (Hsa)
- Jak3 (Janus kinase 3): implicated via orthology, IEA based on JAK3 (Hsa)
- Lamtor2 (late endosomal/lysosomal adaptor, MAPK and MTOR activator 2): implicated via orthology, IEA based on LAMTOR2 (Hsa)
- Lig1 (ligase I, DNA, ATP-dependent): implicated via orthology, IEA based on LIG1 (Hsa)
- Magt1 (magnesium transporter 1): implicated, TAS (Magt1<Gt(IST13422E1)Tigm>) PMID:29581357
- Mpeg1 (macrophage expressed gene 1): implicated via orthology, IEA based on MPEG1 (Hsa)
- Myd88 (myeloid differentiation primary response gene 88): implicated via orthology, IEA based on MYD88 (Hsa)
- Pfpl (pore forming protein-like): implicated via orthology, IEA based on MPEG1 (Hsa)
- Pole (polymerase (DNA directed), epsilon): implicated via orthology, IEA based on POLE (Hsa)
- Prim1 (DNA primase, p49 subunit): implicated via orthology, IEA based on PRIM1 (Hsa)
- Ptcra (pre T cell antigen receptor alpha): implicated via orthology, IEA based on PTCRA (Hsa)
- Rag1 (recombination activating 1): implicated via orthology, IEA based on Rag1 (Rno)
- Rpsa (ribosomal protein SA): implicated via orthology, IEA based on RPSA (Hsa)
- Stk4 (serine/threonine kinase 4): implicated via orthology, IEA based on STK4 (Hsa)
- Tet2 (tet methylcytosine dioxygenase 2): implicated via orthology, IEA based on TET2 (Hsa)
- Tlr1 (toll-like receptor 1): implicated via orthology, IEA based on Tl (Dme)
- Tlr2 (toll-like receptor 2): implicated via orthology, IEA based on Tl (Dme)
- Tlr3 (toll-like receptor 3): implicated via orthology, IEA based on TLR3 (Hsa)
- Tlr4 (toll-like receptor 4): implicated via orthology, IEA based on Tl (Dme)
- Tlr6 (toll-like receptor 6): implicated via orthology, IEA based on Tl (Dme)
- Tpp2 (tripeptidyl peptidase II): implicated via orthology, IEA based on TPP2 (Hsa)

Disease: primary immunodeficiency disease
An immune system disease that results when one or more essential parts of the immune system is missing or not working properly at birth due to a genetic mutation.
Identifier: DOID:612
Synonyms: antibody deficiency syndrome; antibody deficiency syndromes; hypoimmunity; immune deficiency disorder; immunodeficiency syndrome; immunological deficiency syndrome
Parent terms: is a syndrome; is a immune system disease
Child terms with annotated genes: autoinflammatory disease (123); immunodeficiency 113 (1); Schimke immuno-osseous dysplasia (1); lymphoproliferative syndrome (477); Griscelli syndrome (5); immunodeficiency 80 (1); immunodeficiency 81 (1); immunodeficiency 82 (1); immunodeficiency 84 (1); immunodeficiency 85 (1); immunodeficiency 88 (1); immunodeficiency 89 (1); immunodeficiency 90 (1); immunodeficiency 91 (1); immunodeficiency 92 (1); immunodeficiency 93 (1); immunodeficiency 95 (1); immunodeficiency 96 (1); immunodeficiency 101 (1); immunodeficiency 106 (1); immunodeficiency 107 (1); immunodeficiency 108 (1); immunodeficiency 109 (1); immunodeficiency 114 (1); immunodeficiency 118 (1); immunodeficiency 127 (1); immunodeficiency 133 (1); immunodeficiency 132B (1); immunodeficiency 132A (1); immunodeficiency 131 (1); autoinflammation, antibody deficiency, and immune dysregulation syndrome (1); immunodeficiency, developmental delay, and hypohomocysteinemia (1); sideroblastic anemia with B-cell immunodeficiency, periodic fevers, and developmental delay (1); NK cell deficiency (1); T cell and NK cell immunodeficiency (7); polymyositis (54); ectodermal dysplasia and immune deficiency (2); autoimmune interstitial lung, joint, and kidney disease (2); immunodeficiency-centromeric instability-facial anomalies syndrome (4); Fanconi-like syndrome (2); Riddle syndrome (1); immunodeficiency 38 (1); immunodeficiency 42 (1); immunodeficiency 20 (1); immunodeficiency 31B (1); immunodeficiency 31A (1); immunodeficiency 31C (1); immunodeficiency 21 (1); immunodeficiency 29 (1); immunodeficiency 57 (1); immunodeficiency 27A (1); immunodeficiency 27B (1); combined immunodeficiency (74); dendritic cell deficiency (1); immunodeficiency 39 (1); immunodeficiency 18 (1); immunodeficiency 44 (1); immunodeficiency 65 (1); immunodeficiency 43 (1); immunodeficiency 35 (1)
